definitive hemopoiesis
Danio rerio, ZFIN single-gene phenotypes, by affected structure or process

A second wave of blood cell production that, in vertebrates, generates long-term hemopoietic stem cells that continuously provide erythroid, myeloid and lymphoid lineages throughout adulthood.

Identifier: GO:0060216
Synonyms: definitive haemopoiesis; definitive hematopoiesis
Parent terms: is a hemopoiesis
Child terms with annotated genes: definitive erythrocyte differentiation (3)
Aspect: biological process

Genes whose perturbation gives this phenotype (43):
- smarcd1 (SWI/SNF related BAF chromatin remodeling complex subunit D1): (decreased occurrence) TU + MO1-smarcd1 ZDB-PUB-140101-31
- ezh2 (enhancer of zeste 2 polycomb repressive complex 2 subunit): (decreased occurrence) ezh2<sa1199/sa1199>; hkz04tTg ZDB-PUB-180223-19; (decreased occurrence) ezh2<sa1199/sa1199> ZDB-PUB-180223-19
- dkc1 (dyskerin pseudouridine synthase 1): (decreased process quality) WT + MO1-dkc1 ZDB-PUB-120203-6
- rpl5a (ribosomal protein L5a): (disrupted) AB + MO1-rpl5a ZDB-PUB-160311-5
- znf574 (zinc finger protein 574): (disrupted) znf574<hkz1/hkz1> (AB) ZDB-PUB-110119-28
- itga4 (integrin subunit alpha 4): (decreased occurrence) itga4<cas005/cas005> ZDB-PUB-181127-18
- tgfb1b (transforming growth factor, beta 1b): (decreased occurrence) tgfb1b<zf2126/zf2126> ZDB-PUB-170624-8; (decreased occurrence) tgfb1b<zf2126/zf2126>; zf2128Tg ZDB-PUB-170624-8
- ddx46 (DEAD-box helicase 46): (decreased occurrence) ddx46<hi2137Tg/hi2137Tg> ZDB-PUB-130605-3
- topbp1 (DNA topoisomerase II binding protein 1): (decreased process quality) topbp1<cas003/cas003> ZDB-PUB-150702-5
- gata2b (GATA binding protein 2b): (process quality) WT + MO1-gata2b ZDB-PUB-150312-5
- arl4aa (ARF like GTPase 4Aa): (disrupted) arl4aa<hku1/+> ZDB-PUB-200403-200
- myb (MYB proto-oncogene, transcription factor): (disrupted) myb<hkz3/hkz3> ZDB-PUB-110823-20; (disrupted) myb<t25127/t25127>; fr101Tg ZDB-PUB-130309-14
- runx1 (RUNX family transcription factor 1): (process quality) WT + MO2-runx1 + MO3-runx1 ZDB-PUB-090204-17; (disrupted) WT + MO1-runx1 ZDB-PUB-070625-20; (process quality) runx1<hg1/hg1> ZDB-PUB-090204-17
- stat5a (signal transducer and activator of transcription 5a): (arrested) WT + MO1-stat5a + MO2-stat5a ZDB-PUB-070629-22
- glrx5 (glutaredoxin 5 homolog (S. cerevisiae)): (disrupted) glrx5<t22802/t22802> ZDB-PUB-050825-2
- rps24 (ribosomal protein S24): (disrupted) AB + MO1-rps24 ZDB-PUB-140906-5
- mbd3b (methyl-CpG binding domain protein 3b): (decreased occurrence) TU + MO1-mbd3b ZDB-PUB-140101-31
- dhx15 (DEAH-box helicase 15): (process quality) dhx15<zf3775/zf3775> (AB) ZDB-PUB-210603-48
- naca (nascent polypeptide associated complex subunit alpha): (disrupted) naca<t30953/t30953> ZDB-PUB-150929-13
- myef2 (myelin expression factor 2): (disrupted) WT + MO3-myef2 ZDB-PUB-120718-42
- camk4 (calcium/calmodulin dependent protein kinase IV): (disrupted) WT + MO1-camk4 ZDB-PUB-140513-54
- dnmt1 (DNA methyltransferase 1): (process quality) dnmt1<rj794/rj794> (TU) ZDB-PUB-150418-1; (process quality) WT + MO4-dnmt1 ZDB-PUB-150418-1; (process quality) WT + MO7-dnmt1 ZDB-PUB-150418-1
- npas4l (neuronal PAS domain protein 4 like): (disrupted) npas4l<sm0/sm0> ZDB-PUB-111205-10; (arrested) npas4l<s5/s5> ZDB-PUB-111205-10
- gpr183a (G protein-coupled receptor 183a): (decreased occurrence) gpr183a<ioz9/ioz9> (AB/TU) ZDB-PUB-170214-118
- kri1 (KRI1 homolog): (disrupted) kri1<cas002/cas002> ZDB-PUB-150704-3
- aggf1 (angiogenic factor with G-patch and FHA domains 1): (process quality) AB + MO1-aggf1 ZDB-PUB-140113-10; (process quality) AB + MO2-aggf1 ZDB-PUB-140113-10
- sae1 (SUMO1 activating enzyme subunit 1): (disrupted) sae1<hkz5/hkz5>; la2Tg ZDB-PUB-121121-32; (disrupted) sae1<hkz5/hkz5> ZDB-PUB-121121-32
- smarcc1a (SWI/SNF related BAF chromatin remodeling complex subunit C1a): (decreased occurrence) TU + MO1-smarcc1a ZDB-PUB-140101-31
- kdm6bb (lysine demethylase 6B b): (disrupted) WT + MO5-kdm6bb ZDB-PUB-180130-15; (disrupted) WT + MO6-kdm6bb ZDB-PUB-180130-15
- sox32 (SRY-box transcription factor 32): (disrupted) WT + MO1-sox32 ZDB-PUB-110713-14
- med12 (mediator complex subunit 12): (process quality) med12<gl10/gl10> ZDB-PUB-110914-17
- gba1 (glucosylceramidase beta 1): (occurrence) WT + MO2-gba1 ZDB-PUB-141019-3
- cbx6b (chromobox 6b): (decreased occurrence) TU + MO2-cbx6b ZDB-PUB-140101-31; (decreased occurrence) TU + MO1-cbx6b ZDB-PUB-140101-31
- nol9 (nucleolar protein 9): (process quality) nol9<sa1022/sa1022> ZDB-PUB-151202-3
- haus3 (HAUS augmin like complex subunit 3): (disrupted) haus3<hkz2/hkz2> (AB) ZDB-PUB-110119-28
- mbd6 (methyl-CpG binding domain protein 6): (increased occurrence) TU + MO2-mbd6 ZDB-PUB-140101-31
- hoxd4a (homeobox D4a): (disrupted) AB + MO1-hoxd4a ZDB-PUB-130416-9
- gfi1b (growth factor independent 1B transcriptional repressor): (disrupted) la2Tg + MO1-gfi1b ZDB-PUB-120927-6
- scml4 (Scm polycomb group protein like 4): (decreased occurrence) TU + MO1-scml4 ZDB-PUB-140101-31
- drc9 (dynein regulatory complex subunit 9): (disrupted) WT + MO1-drc9 ZDB-PUB-140513-54
- cdkn2aip (CDKN2A interacting protein): (decreased occurrence) TU + MO1-cdkn2aip ZDB-PUB-170419-3; (decreased occurrence) cdkn2aip<cas009/cas009> ZDB-PUB-170419-3
- epor (erythropoietin receptor): (arrested) WT + MO1-epor + MO2-epor ZDB-PUB-070629-22
- hdac6 (histone deacetylase 6): (decreased occurrence) TU + MO4-hdac6 ZDB-PUB-140101-31

Further genes annotated to more specific terms (3):
cbfa2t3, cdk9, lmo4la
